Organism: Mus musculus
Source: MSigDB 2026.2.Mm, GO biological process

Members (6):
- Actr3 (ARP3 actin-related protein 3)
- Egr1 (early growth response 1)
- Ext1 (exostosin glycosyltransferase 1)
- Gpihbp1 (GPI-anchored HDL-binding protein 1)
- Slit2 (slit guidance ligand 2)
- Sox9 (SRY (sex determining region Y)-box 9)

Gene set: GOBP_RESPONSE_TO_HEPARIN
response to heparin
Exact source: GO:0071503
